hsa-miR-4767
Homo sapiens, Enrichr library TargetScan microRNA 2017

Set type: predicted targets of a microRNA
Resource: http://www.targetscan.org/

Genes (791):
TXNRD2, PACSIN1, MAPKBP1, CYTH3, DTX2, HHIPL1, CNGB1, SIGMAR1, ORAI3, LTBP4, CTSD, ZNF780B, LIMD1, GPI, SETD1B, OLFML2A, SLC25A34, CDH6, SERPINB9, GLT1D1, KCNAB2, DVL1, SUSD1, KIAA0825, BCL2L15,
BICRA, CAMK2B, SNPH, MELTF, PNMA8B, CITED4, STMN4, HMX2, UBE2D4, CACNA1C, FOXD3, INS, HSPB6, YDJC, MARVELD1, IGF1R, RPL27A, ATP6V1C2, CACNA1I, A4GALT, RCC1L, HCN2, MPHOSPH8, PYCR3, C17orf107,
TENT4A, CRISPLD2, SLC17A9, GRAMD2A, NXPH4, ZNF345, SP140L, STAT5B, SIPA1L3, KDM6B, SNX20, SLC1A2, ACAD9, SMAD3, DCDC2, RPS6KB2, FNBP1, ZNF431, MGMT, SDC3, ZNF2, ZNF493, CCDC122, BRF1, RNF44,
PTCHD4, CACNA1A, RBPMS2, VSIR, MAEA, DLX2, GNE, METTL8, MAD2L2, HOXC5, EIF2S3, RBFOX1, MPIG6B, ZZEF1, LY9, ADGRB1, TAOK2, FBXO40, BIN1, POU2AF1, FN3K, KBTBD12, PRICKLE4, MYO1G, GRM4,
FBXL16, NANOG, TBCCD1, C11orf96, ARHGEF7, PRDM12, GRPEL2, TATDN3, GPR153, PPIL6, AGO1, ZNF19, SYNRG, DGCR6L, RABL2A, SMAD9, TMEM176B, USP40, PRRG4, FAM20C, SLC12A6, RCN3, ALOX15B, SACK1H, SHF,
DHX37, ZSWIM1, CD209, ATP6V0C, SNCB, PPARGC1B, NADK, GATAD2B, HOXB8, AGMAT, C1QTNF8, RAPH1, GNG4, PRR29, ZNF579, AP1M1, ANAPC2, ZNF512B, TAFAZZIN, NKX2-5, TRARG1, TMEM184B, SLC43A2, ZNF587, DMPK,
DOT1L, CIROZ, CCR9, ATP6V0A2, ELAVL1, NUP62, KRT32, SPHK2, KCTD5, SLC11A1, SLC25A45, CILK1, NEURL1B, SLC8A2, ZBTB22, TERT, JAK3, NFASC, RBPJL, NUMA1, SLC9A5, GPRIN1, SPN, CLDN5, CABP1,
CACTIN, CCDC85B, SSR3, KIAA0319L, RAB21, SLC19A4P, TLCD3A, OSCAR, SH3BP2, FNDC9, ATF7, TTLL3, MXD3, SCARA3, HECTD4, TOX4, MAFG, OLIG3, TMEM235, EML6, HOXB6, RASGEF1C, C8orf33, TMEM185B, ZNF155,
RPN1, LINC01465, TMEM222, RFFL, CORO7, PWWP2B, DGKD, CYB5R3, SSTR1, DOLPP1, PXDN, ZCCHC2, PAPPA2, PLXDC1, TAFA5, MEFV, NRARP, INHBB, EGR4, ATP11A, PARG, RGS14, CERS1, AAGAB, SMPD3,
TLX3, STK11, HLCS, DLGAP3, HSD17B13, CNNM2, CD79B, NACC2, ZBTB45, RDH13, CELSR2, EPDR1, STAG3L1, COTL1, ATXN2L, LY6S-AS1, EMX1, GNL3L, DNAJB12, MARCHF3, FASN, CHST12, ANKRD13A, ASCL4, NPW,
EDC3, NKX6-3, OGFOD3, CRCT1, SMCR8, CDH23, ZBTB46, DUSP7, ZBTB7A, ARB2A, RALGAPA2, SOST, MARCHF6, CHRNA7, TCF20, FLT4, FEV, SNX29, ADRA2A, CASZ1, PPP1R15B, LIN54, REEP3, IL17D, SRF,
CDK16, PYY, TBX15, MPV17L, MTRNR2L1, D2HGDH, VWA3B, PAPLN, PODXL2, TULP4, ADCK1, STC2, MAPK8IP3, STRIP2, LGALS7B, APPL1, ARPC4-TTLL3, NGFR, PDPK1, EPM2AIP1, TSKU, DIRAS1, SLC6A6, NUDCD3, CD3G,
NUDT19, YIPF2, SKI, SRP54, EN1, SIRT5, USF2, MCF2L2, USP22, DDA1, FAM78A, CTIF, BTBD9, PDGFA, ARC, ZC3H3, LCA5, HS6ST3, TRRAP, FSHB, IFNLR1, YPEL1, PAPOLG, C19orf12, DRD2,
JAG2, ZNF787, B3GALNT2, SPPL2B, HOOK3, GATA4, SOX12, SLC24A4, SPSB1, LYZ, MDM4, FOXL1, AFMID, JAKMIP3, DENR, LRRC3, GREB1, SKA2, ZNF264, SLC38A12, TSPAN4, GJD3, TBL1X, PDGFB, RAB22A,
FLNA, TPRN, MYO1F, GIMAP1, FAM117A, CA5B, HLF, ADCY1, PIK3CD, CFAP418, SLC37A4, IRF8, PLXNA3, ZDHHC8, FMNL1, SIKE1, DMWD, PARD6B, EEF1A2, GP5, ZNF585B, LRRC45, SNRNP27, CLCC1, MAP3K10,
AKNA, SPTB, ENPP7, RGS19, PAX2, RRP1B, SPATC1L, ZFPM1, ABCB5, CRTC1, ODR4, RLIM, MBOAT1, TFAP2B, ETS1, PRAM1, DSCAML1, SOX6, NAA60, PANX2, MACF1, TRABD, LCNL1, LCN8, AVP,
BEST2, ACOX3, NOMO3, CTU1, EEF2, RAMP3, SSTR2, NFIX, MAP3K3, KCNF1, PXMP4, REXO1, CSK, MAFK, IRF4, RTF2, FAM20B, ADRA1D, NICN1, KLHL30, ZNF747, HPCAL1, NUAK2, KIAA1210, N4BP2,
IKBKG, MADD, TAPBP, ASB6, KIAA0513, TESMIN, KDM1B, YIF1B, DIO3, RING1, TBX1, NPTXR, TOM1L2, SFXN1, USP2, SFTPB, GPR156, LMO4, TXNL4B, RTN2, UNKL, CAMK2G, MYO10, ING5, MKNK2,
HIC1, NDRG4, STXBP1, ZFP30, KIF3A, BMP8B, ILF3, DUSP8, KRT86, WIPI2, SPCS3, NFIA, DGCR6, ABCA3, ABCC6, ELL, LAMC3, TIMM10B, PRDM16, DIO2, MTHFSD, LYNX1, VENTX, MMAB, NDUFS8,
CNN2, TENM1, PTMA, TERF2, TOLLIP, LENG8, AS3MT, MNX1, IMPG2, PIM3, HTR1D, ZC3H12D, DUSP15, RNF216, IDE, NFIC, TOR1AIP2, RTN4R, ARHGEF17, ZNF250, MGAT4B, MAVS, KCNC1, CBFA2T3, S1PR2,
HOXB5, KCNK5, RFX2, ZBTB3, MED15, BAGE, CNBP, H2AC25, CPLX1, KLHL25, IRAK3, ATP5MG, MCM5, NABP1, RBFOX3, CDKAL1, SCNM1, RIMKLA, SSU72, C14orf119, IQSEC1, SOX11, PTPN1, AP1S3, SIM2,
C10orf55, MYO1H, ZNF696, IREB2, SYNDIG1, UPF3A, NOL9, PLD4, CUX1, WBP2, CFLAR, LHFPL2, EPN3, PLEKHG2, ZC3H4, ANKRD33B, DDX39A, PEAK3, SNX24, OLIG1, CEBPB, RFT1, MALL, PSMB2, GAK,
GRIN2D, DYNLRB1, POU3F1, MRPS16, ZNF674, CAMK2N2, NRG2, CALML5, ERCC4, IER2, GHDC, GSC, HOXA7, TMEM212, MIEF1, CPSF4, SLU7, SYT15, VMAC, PPFIA3, PARP10, ADCY5, CYREN, H2AX, KLF13,
IL34, RNPEPL1, TNFSF15, TRAF6, AGRN, MTA1, EXOC7, SEC14L1, ATG9A, INSIG1, ZNF577, EN2, EMILIN1, MGRN1, TK1, STIL, SPI1, OTP, HES5, STX16, TBC1D21, SHC3, FAM120A, CELF2, RPS6KA2,
CELF5, NOMO2, LRRC14, LTBP2, KNDC1, MAP3K13, NSG2, NPTX1, MAGT1, UQCC3, EFR3B, DRAXIN, CDK3, SFRP5, ULK2, UBE2J2, ABCB9, SDF4, BARHL1, SLC16A4, LPP, ACVR1B, TRAF3, SP8, NOG,
CTCF, STK35, COMMD1, KCNK12, NOL3, SLC39A3, CDC37, ZXDC, LINC02897, FUT1, TMEM41B, CRX, TTBK1, TIA1, CTDP1, BRD4, SEC14L5, ICAM4, SEMA4D, HTR5A, PKNOX2, HDAC4, SMTN, ARL4C, GRID1,
SCRT1, KYAT1, ZBED3, SFXN2, SLCO4A1, BBC3, TRMT61A, SLC52A3, KCNQ2, UPF1, LEPROT, RABL2B, KAZN, ATG4B, SLC15A1, CPSF2, ZNF543, LINC02875, SBF1, BORCS8, STX11, LRPPRC, YWHAG, PITX1, DTX3L,
EMC10, MED24, PPP1R27, SCARF2, CASKIN1, EPG5, KSR2, GRAMD4, PLEKHG5, ATP7B, UTP11, HYI, VIPR2, ARHGAP6, ZEB2, REXO1L1P, CLYBL, THEM6, OTX1, FOXK1, TOX2, AKT3, RNF208, FZR1, NTNG2,
GALNT2, KCNAB3, LIN7C, TVP23C, MLLT1, KIF13B, SLC30A3, KREMEN1, ATP2B2, ZNF208, DENND6A, ATAD3C, ZNF490, MYLK3, PEX16, PLGLB2, AFG2A, RAB11B, KIAA1143, STEAP2, ARHGAP11A, MYO1C, TNRC6B, AQP8, SAP30L,
ZNF714, ASPNAT, MUC5B, NOMO1, PLXNA1, UNC5CL, MEF2D, TOR4A, CTRB2, WNT4, SOCS1, ZFP41, C16orf82, CEACAM19, TMEM120B, DPEP1, DNAJC5, MUC1, MMS22L, FAAP20, SOX4, QTRT2, OPA3, LHX3, PTCHD1,
HEPACAM, TRIM67, APBB2, RAI1, PLCXD1, C1orf174, HR, PLGLB1, OPRL1, DPYSL5, TNN, TTC28, RXRB, DMRTA2, WWC1, APOA1, EGFR, TMUB1, LGALS7, AKAP13, CCDC9B, FN1, PPP2R3B, MAGI2, PITPNM2,
ZCCHC24, CNP, CENPN, TMEM184A, BAG5, GPER1, BLK, ZNF853, SCRT2, PLEKHG1, SLC52A2, DISP2, PRF1, ARHGAP27, MGAT1, KCNMA1
